absent vomeronasal organ
Mus musculus, Mouse Genome Informatics, Mammalian Phenotype annotations of single-gene genotypes

lacking the tubular, crescent-sensory organ with a luminal epithelium that contains chemosensitive receptor cells with microvilli that are thought to detect pheromones and transmit signals to the remainder of the accessory olfactory system

Identifier: MP:0013595
Synonyms: absent Jacobson organ; absent Jacobson's organ; absent organon vomeronasale; absent organum vomeronasale; absent VNO
Parent terms: is a abnormal vomeronasal organ morphology

Genes whose perturbation gives this phenotype (6):
- Disp1 (dispatched RND transporter family member 1): Disp1<icb>/Disp1<tm1Amc> PMID:15269168
- Dlx5 (distal-less homeobox 5): Dlx5<tm1Jlr>/Dlx5<tm1Jlr> PMID:10433912
- Gas1 (growth arrest specific 1): Gas1<tm1Fan>/Gas1<tm1Fan> PMID:17525797
- Otx2 (orthodenticle homeobox 2): Otx2<tm1Sia>/Otx2<+> PMID:7590242
- Psph (phosphoserine phosphatase): Psph<tm1a(EUCOMM)Hmgu>/Psph<tm1a(EUCOMM)Hmgu>
- Six1 (sine oculis-related homeobox 1): Six1<tm1Kwk>/Six1<tm1Kwk> PMID:14695375
